# meiotic DNA double-strand break formation

Organism: Candidozyma auris
Source: Gene Ontology annotations
Aspect: biological process
Evidence codes: IEA electronic annotation

The cell cycle process in which double-strand breaks are generated at defined hotspots throughout the genome during meiosis I. This results in the initiation of meiotic recombination.

Genes annotated directly (2):
- B9J08_004166: acts upstream of or within, IEA
- B9J08_005411: acts upstream of or within, IEA

Identifier: GO:0042138
Parent terms: is a DNA metabolic process; is a meiosis I cell cycle process
